Organism: Homo sapiens
Source: Enrichr library DepMap CRISPR GeneDependency CellLines 2023
Set type: genes whose CRISPR knockout reduces the fitness of a cancer cell line
Resource: https://depmap.org/

Genes (495):
KLHL10, KCTD10, PARP2, GLRX5, HAO2, FIS1, SMG1, STARD7, YES1, ZNF69, EDC4, PFAS, NDUFA8, EIF4E2, CACNB3, MT1F, TAF15, PRR14, UBE2S, C17orf75, ATP5PF, RTN4IP1, MRM1, PQBP1, NDUFA5,
C3orf38, WDR36, MRPL23, NDUFA3, SUPT3H, GAB4, PDS5B, GPX8, MIEN1, SUPT7L, RIPK3, LLPH, RIMOC1, RAB10, ARL4D, GREB1L, CNOT2, DUXA, MRPL28, TIMMDC1, FAM25A, SAMD4B, BCS1L, PFDN4, GJD3,
NDUFB8, LIAS, CNP, NARS2, HSP90AB1, TMEM150A, ISCA1, RREB1, COX10, GFM1, COX6B1, NDUFAF3, VCPIP1, SNRPA, TLCD3B, PC, RND2, CNTD1, BOD1L1, NCKAP1, RAB11FIP4, UBE2R2, MSL1, MARCKSL1, IGLON5,
LRRC37B, MRPS30, NKTR, MRPL17, TMEM98, COX6C, KRT19, NDUFB4, RSPRY1, IFI35, TMEM106A, KRT222, NDUFA13, CASC3, AURKAIP1, KCTD9, DNTTIP1, KRT35, TAF6L, MIMS1, FOXA1, NFKBIE, FBLIM1, CAMLG, INO80E,
MRPL15, LIPT1, ZNF688, BRCA1, MLX, ITGAV, KRTAP4-5, STAC2, AKT1, FOXK1, C19orf25, RAPGEFL1, DLD, IRF9, BIRC2, ETV4, CYC1, KCNH4, CAPZA2, ORMDL3, PLXDC1, LIG3, HAP1, MRPS15, MYBL2,
GUCA2A, MRPL19, NPM1, MDM2, RING1, GADD45GIP1, ERBB3, LST1, DNAJA1, DLST, FGD2, HEXIM1, ATIC, KIF2C, ACD, ITGB5, STARD3, NDUFAF4, ALX3, BAP1, GZMK, UQCRB, ALDOC, FKBP10, ERBB2,
RHBDL3, ARMC5, NUP188, LARP7, ALG10B, RARS2, TWF1, MRPS17, FPGS, WARS2, NUP58, ATG10, TRMT10C, COA4, PDCL, NSMCE2, NDUFB2, IRX3, LCE1F, NR1D1, KRT25, MRPL46, DSTN, CA5A, RNF31,
TJAP1, LRRC3C, MRPL20, FCGR1A, SEC23B, NDUFV2, MRPL9, MRPL51, MIB1, RRN3, RLIM, PTGES3L, SLF2, METTL1, NXT1, MRPS31, SPMAP1, CHTF8, FERMT2, HSPB9, PI4KB, TOX4, XAGE3, RPL35A, KAT2A,
ANXA2R, RPL23A, RBM12, NDUFAF7, CPNE2, RFFL, MRPL24, BIRC6, CIP2A, MAP3K7, ATP5MG, ETNK1, ALAS1, SPIC, LDB1, CPOX, H3-3B, TUFM, RPUSD4, G3BP2, SSH2, KGD4, CATSPER1, RNASEH2A, RPL6,
MARCKS, RPS2, ENAH, SLC38A2, ST3GAL1, DOK4, RHOT1, KRT8, PPP3CB, PARS2, DMAC2, TRAF2, CDC20B, DNAJC7, MED24, MRPL47, LUC7L2, IL12RB2, CCDC51, CNOT9, SNRPD3, WFDC9, RB1CC1, MRPL14, DMAC1,
EEF1A1, TMEM242, LCMT1, SAT2, CMTR2, AARD, MRPS35, REPS1, LIPI, PPIH, PGAP3, ARHGAP11A, NEUROD2, AARSD1, MRPL3, MRPS7, PRORP, UBE2A, SCO1, TAF5L, BEX2, DYNC1LI1, SPATA45, TADA2B, MRPL11,
GSDMA, TLCD1, UBA6, STAT3, RBM27, RPL13A, STAG1, CISD3, NUP35, RPL21, POLR2M, RPL36A, KMT2D, TCERG1, GIT1, GSDMB, ABHD3, TADA1, SLC39A10, MAL, THOC6, IRX5, ABHD15, NISCH, NIBAN2,
TXNDC9, PSMB11, ADAT2, HCCS, TP53I13, ATG9A, COASY, PREX1, MRPL50, KRTAP9-6, ANP32E, OLIG3, NDUFS2, RANBP1, SIAH1, BLTP2, IDH3A, COA3, MRPS25, AOC2, NFU1, PYDC1, RDM1, YTHDF2, SCNM1,
RETREG3, MRPL52, PTCD1, THRA, RPSA, MRPS6, PRPF39, SPRR1B, KRT15, RAB35, SLC2A1, PIGW, MRPS27, PDHB, P3H4, RNF168, SDHB, TCAP, ERAL1, LGALS9, MMP28, CIT, SUZ12, PDCL3, MCTS1,
MRPS28, CSF3, IGFBP4, TEKT4, PDS5A, EPOP, RPL15, NSMCE1, STK3, CEP43, LIN9, RPS10, GATB, MMGT1, QRSL1, TOMM70, NDUFA9, TWNK, VPS26A, G6PC1, FZR1, NT5C3B, LAT, SUPT20H, DHX30,
SLC3A2, TRAF4, KRTAP21-1, CDC42BPG, ZMYND8, TIMM17A, MICOS10, VAT1, SPAG5, CCL13, CCNF, NDUFA6, STAT5B, COQ2, ASPM, BAZ1B, STAT5A, ZNF285, TSFM, RAB34, FAM222B, FOXO3B, UNC119, NDUFS3, LCE2C,
CNOT7, OTUD5, KRT31, CARD6, PTGER4, RNF11, SPDEF, NXPE3, CBLL1, TMEM97, NDUFB1, TBL1XR1, UMOD, NDUFS1, HSD17B10, CNIH4, PPP1R1B, MRPS18B, COX8A, AKTIP, NUFIP2, MRPS2, CLIC5, DHX58, HDAC2,
LEMD3, PDCD5, KIFBP, NDUFC1, LARS2, TOMM7, KIF14, CITED2, KRT9, AKIRIN1, ZBTB7B, ECSIT, MRPS26, NSMCE4A, SLC25A38, SLC7A5, TFAP2A, ARID4B, MTERF3, PIK3CA, RPL7L1, MRPS33, MRPL54, MRPL18, DHRS13,
ARPC1A, KSR1, INTS4, GRSF1, MRPL44, CORO6, JMJD6, COA5, NDUFA1, NDUFS7, TRNAU1AP, C1QBP, NFATC2IP, HCRT, MRPL48, NDUFA2, SDF2, PDCD6IP, CS, CSDE1, METTL17, NAA30, MBTPS2, COX11, COX4I1,
RPIA, COX5B, MTHFD1, WDR70, NDUFB11, NDUFA10, CAD, DCP2, GPR179, CWC25, WAPL, RBM10, RCC1L, COX18, NDUFB6, GRB7, UQCRQ, GRHL2, CHCHD5, FANCM

Set: OCUB-M
